RNA cap binding
Dictyostelium discoideum, Gene Ontology annotations

Binding to a 7-methylguanosine (m7G) group or derivative located at the 5' end of an RNA molecule.

Identifier: GO:0000339
Parent terms: is a RNA binding
Child terms with annotated genes: RNA 7-methylguanosine cap binding (7); mRNA cap binding (1)
Aspect: molecular function
Evidence codes: IBA biological aspect of ancestor; IEA electronic annotation; ISS sequence or structural similarity

Genes annotated directly (4):
- DDB_G0277065 (hypothetical protein): enables, IEA
- lsm1 (LSM domain-containing protein): enables, ISS
- ncbp1 (initiation factor eIF-4 gamma middle domain-containing protein): enables, IEA; IBA
- ncbp2 (RNA recognition motif-containing protein RRM): enables, IEA; ISS

Further genes annotated to more specific terms (7):
eif3d, DDB_G0291820, DDB_G0270910, DDB_G0284841, eIF4e, eIF4e3, DDB_G0281979
